TG(18:0/18:3(6Z,9Z,12Z)/20:4(8Z,11Z,14Z,17Z))
Homo sapiens, Harmonizome dataset HMDB Metabolites of Enzymes

Link: http://www.hmdb.ca/metabolites/HMDB45122
Set type: metabolite
Association: protein-metabolite associations by manual literature curation
Measurement: association by literature curation

Genes (34):
APOA1, APOA4, APOA5, APOB, APOC3, APOE, CD36, CEL, CES1, CETP, CPT1A, CPT1B, CPT2, DGAT1, DGAT2, LIPA, LIPC, LIPE, LIPF, LIPG, LPL, MGLL, MOGAT1, MOGAT2, MOGAT3,
MTTP, P4HB, PLB1, PNLIP, PNLIPRP1, PNLIPRP2, PNPLA3, PNPLA4, SLC27A1
